Organism: Homo sapiens
Source: Enrichr library Azimuth 2023
Set type: marker genes of a cell type
Resource: https://azimuth.hubmapconsortium.org/

Genes (9):
- CNTN5 (contactin 5)
- ROBO2 (roundabout guidance receptor 2)
- NRXN1 (neurexin 1)
- NELL2 (neural EGFL like 2)
- NRG1 (neuregulin 1)
- KCND2 (potassium voltage-gated channel subfamily D member 2)
- GRIK2 (glutamate ionotropic receptor kainate type subunit 2)
- RELN (reelin)
- SYT1 (synaptotagmin 1)

Set: Fetal Development-L1-Granule Neurons
